# CLEMASTINE

Organism: Homo sapiens
Source: DGIdb

Targets (9):
- CYP1A2 (cytochrome P450 family 1 subfamily A member 2): DTC
- TP53 (tumor protein p53): DTC
- CYP3A4 (cytochrome P450 family 3 subfamily A member 4): DTC
- CYP2D6 (cytochrome P450 family 2 subfamily D member 6 (gene/pseudogene)): DTC
- CYP2C9 (cytochrome P450 family 2 subfamily C member 9): DTC
- P2RX7 (purinergic receptor P2X 7): modulator; GuideToPharmacology
- HRH1 (histamine receptor H1): inhibitor; GuideToPharmacology, TEND, TTD, TdgClinicalTrial
- CYP2C19 (cytochrome P450 family 2 subfamily C member 19): DTC
- THPO (thrombopoietin): DTC
